# Nevus of Ota

Organism: Homo sapiens
Source: Rat Genome Database disease ontology annotations
Evidence codes: IAGP association of genotype and phenotype

A macular lesion on the side of the FACE, involving the CONJUNCTIVA and EYELIDS, as well as the adjacent facial skin, SCLERA; OCULOMOTOR MUSCLES; and PERIOSTEUM. Histological features vary from those of a MONGOLIAN SPOT to those of a BLUE NEVUS.

Genes annotated directly (2):
- GNAQ (G protein subunit alpha q): IAGP from ClinVar PMID:23656586
- CD3G (CD3 gamma subunit of T-cell receptor complex): IAGP from ClinVar PMID:28492532

Identifier: DOID:9005777
Synonyms: Ota's Nevus; Ota Nevus
Parent terms: is a Pigmented Nevus
